Organism: Homo sapiens
Source: ChEA3 tissue library, lung
Content: genes co-expressed with the factor in samples of this tissue

Co-expressed genes (300):
FBXO17, KCTD15, KRT81, PGD, SRC, HKDC1, GOLGA8T, ARSL, CNNM1, AKR1C3, AKR1B10, AMIGO2, CSGALNACT1, NRCAM, EDA2R, GABRB3, RHPN2, G6PD, NPY4R2, NR0B1, TRIM16, SLC3A2, PRAG1, SRXN1, SLC35B4,
RP11-757O6.6, RSPO3, CPLX2, PRYP1, NEK4P2, NPY4R, IGF2BP1, OSGIN1, TRIM16L, GCNT3, SLC4A2, AIFM2, ABCC1, FADS1, TSKU, HTR1D, CYB5B, ATP2A2, SNORC, ATP8A2P1, SCARB1, FADS2, NECAB2, IGDCC4, TNFRSF1A,
C5, DNAJC22, TBX18, RAB10, MYO1E, MID1, RP11-496I2.5, MAFG, UGDH, NRG1, CD99L2, RP11-501C14.7, HCN2, ZNF280A, ERF, GABRA5, CNTN1, SLC7A5, SLC16A13, AKR1B10P1, GSR, LINC00328-2P, NPIPB7, GSK3A, IGFBP4,
KIFC3, CDC25B, CDR2L, PCDHAC2, CPN1, AEN, TKT, IGF1R, KRT83, ACLY, NQO1, IGFL1P1, KRT87P, SLC39A14, SQSTM1, DNM1, LGR4, GRAMD1A, URI1, GPR20, ALDH1A1, SPATA20, NEO1, NCOA3, CH17-296N19.1,
KAAG1, SNX18P7, RP11-1281K21.1, PLCD3, MBTPS2, SMYD5, RUSC2, BCO1, PSAT1, HAVCR1, GGT1, PON2, GPX2, PDIA4, PRYP3, FADS2B, TCEA1, DOK4, CEBPG, SLC35F6, AARS1, GLDC, IBTK, GOLGA8H, MAP2K6,
CTDNEP1, SMO, HOXB8, MEIS3, RP11-356M20.1, CA12, RBCK1, PIGCP1, GLI2, MAP7, SLC45A4, ZNF146, PLCXD1, CTD-2319I12.3, TRIML2, TNFRSF10B, APLP1, SNX18P13, ANKRD52, CLPTM1, BAX, RP5-862P8.2, ASIC3, SEMA4G, PPP2R2C,
NALF2, TP53I3, SLC1A5, SLC10A4, AP2B1, CRTAP, IDH1, SCD, TCEA1P3, RP11-294C11.11, KIF3C, FAM131C, HNF1A, SLC51B, PAQR5, FBL, MGAT5B, DIS3L, AKR1B1, STT3B, MEGF8, CLN6, PIGO, RAB3IL1, B4GALNT1,
ATP2B1, RAD50, ACBD5, FZD2, MAP3K10, SGK2, UBA2, HSPA9, CACNA1G, MMP24, DHX34, KDELR1, GPI, RASSF10, DCDC2, PHKA1, ABCC3, KIAA1549, RSAD1, CACNG7, LHX8, ME1, AC243734.1, MFHAS1, PTPN9,
FDXR, TFE3, GJD3, ABCB6, EHBP1, HACD3, IER5L, LASP1, PDE8A, RCCD1, PAPPA, LRRC59, PCDHAC1, ZNF618, OR4Q1P, SLC35F3, MAPK6, TLCD4, GNAI1, SOX12, RP11-241F15.9, SYMPK, BICC1, C2orf72, ANXA4,
STK32B, OR1F1, CLDN15, MSTO1, SLC7A11, PFKP, MRM1, UBE2Z, SARS2, TRIM6, TSSK5P, GPRIN2, SEC11A, SUPT5H, MYCLP1, SMKR1, CCDC97, GCLC, AC240274.1, CLPX, NIPA2, EGLN1, RPS16, SLC23A2, PDIA6,
BMERB1, MINPP1, TUB, COQ8B, AC007326.9, ITGB5, THSD4, JADE3, TIMP4, CTD-2269E23.4, AKR1C2, EPB41L1, PTGR1, NKAIN4, MSTO2P, ZNF609, ARHGAP35, TWNK, ABTB3, PTMS, ALX4, RAB15, EYA4, F7, SNX18P12,
DNAJC12, TMEM97, RP11-357E16.1, SMARCA1, ACTN4, FOXD3, PIR, RHOQ, PAK4, IDE, MLH1, NLN, CIC, LRRC4B, BLVRB, PRPF8, VN1R48P, LONP1, ATP6V1E2, AAGAB, MISP, ANKRD27, IMMT, FYTTD1P1, SLC22A3

Transcription factor: GLI1 (GLI family zinc finger 1)
